Compound: penbutolol
Species: Homo sapiens
Database: DrugCentral

Targets (4):
- ADRB2 (adrenoceptor beta 2): antagonist; mechanism of action; pKi 9; gpcr
- ADRB1 (adrenoceptor beta 1): antagonist; mechanism of action; pKi 8.8; gpcr
- ORM1 (orosomucoid 1): secreted
- HTR1A (5-hydroxytryptamine receptor 1A): pKi 7.92; gpcr
